cytoplasmic microtubule plus-end
Nakaseomyces glabratus CBS 138, Gene Ontology annotations

Any microtubule plus-end that is part of a cytoplasmic microtubule.

Identifier: GO:1904511
Synonyms: growing microtubule plus end of cytoplasmic microtubule; microtubule plus end of cytoplasmic microtubule; microtubule plus-end of cytoplasmic microtubule
Parent terms: is a microtubule plus-end; part of cytoplasmic microtubule
Aspect: cellular component
Evidence codes: IEA electronic annotation

Genes annotated directly (2):
- CAGL0M07898g: located in, IEA
- CAGL0M02189g: located in, IEA
